Left corneal hysteresis 5264 raw
Homo sapiens, Enrichr library UK Biobank GWAS v1

Set type: genes mapped to variants associated with a trait
Resource: https://www.ukbiobank.ac.uk/tag/gwas/

Genes (330):
AAMDC, ABCA13, ABCA6, ACADSB, ACE2, ADAMTS17, ADAMTS19, ADAMTS8, ADARB1, ADGRL2, ADORA2B, AFF3, AGPS, AKAP13, AKAP7, AKR1E2, ANAPC1, ANKRD18B, ANKRD6, AOC1, AP3B1, APBB1IP, API5, ARID5B, ARIH1,
ATG10, ATIC, ATP1B1, ATP6AP1L, ATP9B, B3GAT1, B4GALNT3, BCAT1, BEND6, BPNT2, BRD3, BTG4, C14orf132, C9orf153, C9ORF38, CA8, CACNA1C, CADM2, CADPS, CALML3, CARD18, CASD1, CCDC54, CCDC6, CCNY,
CD34, CDH11, CELF2, CENPBD1P, CERS6, CHST1, CHSY3, CNNM1, CNOT6L, COG6, COL6A1, COL6A3, COL6A6, CPEB1, CRACDL, CREB1, CRTC1, CSMD1, CTBS, CTNNA1, CXXC4, CYRIA, DACH1, DCC, DELEC1,
DGCR6, DIAPH2, DKK2, DMBT1, DMD, DNAJC21, DOCK10, DPF3, DPYD, DSCR4, DSEL, ENOSF1, ENTREP2, EPHA5, EPHA7, ERC2, EVA1A, EXPH5, EYS, F9, FAM107B, FAM3C, FAR2, FAS, FHIT,
FIGN, FNDC3B, FOXD3, FOXK1, FOXP1, FRK, FST, GABPA, GALNT17, GAS7, GBE1, GLIS1, GLIS3, GLRA1, GPAT4, GPR45, GRID1, GRIP1, GRK5, GRM7, HAPSTR1, HDAC11, HK1, HMGCR, HPSE2,
HRH4, HS3ST1, HSPA4, HTR1E, IDS, IFNG, IFT43, IL17RA, IPO11, ITFG1, ITIH6, KALRN, KAT6B, KCMF1, KCNA4, KCNB2, KCNH7, KCNK10, KCNN2, KCNU1, KDM4C, KIF1C, KIRREL1, KL, KLF12,
KRABD3, KRABD4, LARGE1, LCN12, LGALS14, LGALSL, LINC02901, LINC03122, LRMDA, LRRTM4, LUZP2, LY96, LZTS1, MACROD2, MALRD1, MAMDC2, MAP3K7, MAT2B, MATR3, MBD2, MCPH1, MECOM, MED16, MGAT4C, MINDY3,
MMP8, MOCS2, MPDZ, MPL, MRPS31, MTX2, MYC, MYOF, MZT1, NAALADL2, NACC2, NALF2, NBAS, NDUFAF6, NEBL, NETO2, NME5, NOVA1, NPHP4, NRG2, NRG3, NRSN1, NTMT2, OMA1, ONECUT1,
OXNAD1, PCDH7, PDE1A, PDE3A, PDE4B, PDS5A, PEPD, PHACTR3, PHF3, PHKB, PID1, PITX2, POC1B, POU3F2, PPA1, PPP3CA, PPP4R1, PRDM2, PREX1, PRIM2, PRPSAP1, PRTFDC1, PTGIS, PTPRG, PTPRS,
QRFPR, QTMAN, RAB2A, RANBP3, RBL2, RIPK2, RNF130, RNF144B, ROBO1, RSPO2, SALL4, SAMD12, SATB1, SCMH1, SDHAF3, SDK2, SELL, SEMA6A, SEPTIN9, SGCA, SGCD, SGK3, SGO1, SH3GL2, SHCBP1,
SHPK, SI, SIN3B, SIRPB2, SIX2, SLAIN2, SLC24A2, SLC25A36, SLC30A1, SLC31A1, SLC35D3, SLC6A18, SMAD3, SMIM21, SNX13, SNX7, SOX5, SPEF2, SPIB, SPOCK1, SPOPL, SPRED2, ST6GALNAC3, STIM2, STK38L,
STPG2, SULF1, SULT1E1, SV2B, TAOK1, TAS2R1, TBX19, TCF4, TCF7L2, TDRD12, TENM3, TENM4, TENT4A, TG, TJP1, TLR2, TLR4, TMCO1, TMCO5A, TMEM131L, TMEM132C, TMEM212, TMEM63C, TNRC6B, TOX,
TOX3, TRABD2B, TRIM36, TRIM71, TRPS1, TTLL5, UBE2QL1, ULK4, UVRAG, VCX3B, VTI1A, VWC2, WBP4, WDR11, WDR27, WNT10A, XCL2, XPR1, YES1, ZBTB38, ZFAT, ZFC3H1, ZFPM2, ZNF385D, ZNF462,
ZNF469, ZNF487, ZNF710, ZNF716, ZNF804A
